Organism: Dictyostelium discoideum
Source: Gene Ontology annotations
Aspect: biological process
Evidence codes: IBA biological aspect of ancestor; IEA electronic annotation

Genes annotated directly (3):
- cirh1a (U3 small nucleolar ribonucleoprotein): involved in, IEA
- DDB_G0282497 (hypothetical protein): involved in, IEA
- utp6 (U3 small nucleolar ribonucleoprotein): involved in, IEA; IBA

Genes annotated directly: involved in, IBA (19):
bms1l, DDB_G0268212, DDB_G0270202, DDB_G0270496, DDB_G0276815, DDB_G0278331, DDB_G0278751, DDB_G0285875, DDB_G0289235, dhx37, fcf1, nol10, pwp2, rps13, rps16, sas10, utp23, utp5, wdr46

Further genes annotated to more specific terms (14):
- DDB_G0276255 (hypothetical protein)
- esf2 (RNA-binding region RNP-1 domain-containing protein)
- pop1 (RNase MRP protein subunit)
- rps21 (40S ribosomal protein S21)
- DDB_G0293412 (hypothetical protein)
- drpp40 (RNase MRP protein subunit)
- DDB_G0292468 (hypothetical protein)
- DDB_G0275403 (hypothetical protein)
- rcl1 (RNA 3'-terminal phosphate cyclase family protein)
- utp20 (DRIM domain-containing protein)
- rrs1 (ribosome biogenesis regulatory protein)
- utp13 (U3 small nucleolar ribonucleoprotein)
- DDB_G0290181 (HAT repeat-containing protein)
- utp18 (U3 small nucleolar ribonucleoprotein)

GO term: maturation of SSU-rRNA from tricistronic rRNA transcript (SSU-rRNA, 5.8S rRNA, LSU-rRNA)
Any process involved in the maturation of a precursor Small SubUnit (SSU) ribosomal RNA (rRNA) molecule into a mature SSU-rRNA molecule from the pre-rRNA molecule originally produced as a tricistronic rRNA transcript that contains the Small Subunit (SSU) rRNA, 5.8S rRNA, and the Large Subunit (LSU) in that order from 5' to 3' along the primary transcript.
Identifier: GO:0000462
Parent terms: is a maturation of SSU-rRNA
Child terms with annotated genes: endonucleolytic cleavage in ITS1 to separate SSU-rRNA from 5.8S rRNA and LSU-rRNA from tricistronic rRNA transcript (SSU-rRNA, 5.8S rRNA, LSU-rRNA) (10); endonucleolytic cleavage to generate mature 3'-end of SSU-rRNA from (SSU-rRNA, 5.8S rRNA, LSU-rRNA) (1); endonucleolytic cleavage to generate mature 5'-end of SSU-rRNA from (SSU-rRNA, 5.8S rRNA, LSU-rRNA) (5); endonucleolytic cleavage in 5'-ETS of tricistronic rRNA transcript (SSU-rRNA, 5.8S rRNA, LSU-rRNA) (8)
